Organism: Homo sapiens
Source: Harmonizome dataset GO Molecular Function Annotations 2023
Set type: molecular function
Association: gene-molecular function associations from curated gene annotations
Measurement: association by literature curation

Genes (9):
- GXYLT1 (glucoside xylosyltransferase 1)
- GXYLT2 (glucoside xylosyltransferase 2)
- LARGE1 (LARGE xylosyl- and glucuronyltransferase 1)
- LARGE2 (LARGE xylosyl- and glucuronyltransferase 2)
- POGLUT1 (protein O-glucosyltransferase 1)
- POGLUT2 (protein O-glucosyltransferase 2)
- POGLUT3 (protein O-glucosyltransferase 3)
- RXYLT1 (ribitol xylosyltransferase 1)
- XXYLT1 (xyloside xylosyltransferase 1)

Gene list: UDP-xylosyltransferase activity
Catalysis of the transfer of a xylosyl group from UDP-xylose to an acceptor molecule. (Gene Ontology, GO_0035252)
Link: http://amigo.geneontology.org/amigo/term/GO:0035252
